anterior/posterior axis specification, embryo
Sus scrofa, Gene Ontology annotations

The specification of the anterior/posterior axis of the embryo by the products of genes expressed maternally and genes expressed in the zygote.

Identifier: GO:0008595
Parent terms: is a embryonic axis specification; is a anterior/posterior axis specification; part of tripartite regional subdivision
Child terms with annotated genes: zygotic determination of anterior/posterior axis, embryo (3); maternal determination of anterior/posterior axis, embryo (6)
Aspect: biological process
Evidence codes: IEA electronic annotation

Genes annotated directly (1):
- WNT5A (Wnt family member 5A): involved in, IEA

Further genes annotated to more specific terms (9):
TDRD6, PLD6, TDRD1, TDRD7, TDRD5, TIFAB, TDRKH, WT1, NEUROG1
